Transcription factor: ZBED9 (SCAN domain containing 3)
Species: Homo sapiens
Database: ChEA3 tissue library, cervix
Content: genes co-expressed with the factor in samples of this tissue

Co-expressed genes (300):
TMC5, C19orf48P, KANK3, KCNH6, ZNF492, PCSK2, ENDOV, RPSAP46, SLC23A3, HES7, HINT3, SIAE, CTC1, FTH1P2, PGBD4, C10orf67, FCGR2A, RP1-37N7.7, SNHG32, FAM178B, ZNF75A, WDR97, RPL21P122, NDUFS7, TRBV12-2,
SLITRK1, LRMDA, MIR1915HG, RNASEH2B, HNRNPA1L3, PCDHB1, HMGB1P39, PCDHB16, MPP4, ZDHHC15, PLA2G4D, RP11-345J4.3, SLC4A1, GNRHR2, ZNF652, CHRNB4, TMC1, GDPGP1, ZNF485, SLC19A3, AL354828.1, LMOD3, PCNX2, MTCO3P20, RP4-620E11.5,
AC006509.7, EFR3B, WNK4, B3GALT1, MTHFD2P1, ALG14, ADD2, LIPE, ADCY9, ZNF578, LGI1, COL11A2P1, CRIP1P1, RP11-359P18.1, KXD1, CCDC144NL, ARL2BPP7, MON1B, VN1R66P, CYCSP32, NAP1L1P1, PAFAH2, SULT1A1, HNRNPA1P40, RP11-111G20.3,
TRIM72, SEC14L6, HOOK2, AC005178.1, RP11-542C16.2, RPL12P45, TMEM67, PPM1N, SERTAD3, RP11-336A10.7, EPHA10, ZNF320, GPATCH2, C17orf67, GBP1P1, SFTPB, RBM11P1, EIF1AY, HNRNPA1P54, FGF18, AC005176.1, BECN1P2, HMGN1P32, RP11-1059L18.1, RP11-499O7.4,
RP11-640A1.4, RP6-14C6.3, EMX2, RP11-21I4.4, TULP2, RP11-628J14.1, SLC30A7, RP11-866E20.1, FAM161A, RPL35AP18, FAM166AP7, RP11-55C6.1, SCUBE1, TTC39C, NOTO, FUT2, IQCN, FAM110D, RP11-178H8.3, KRT42P, NEUROD6, SV2B, FAM117A, MYOG, SYCP3,
RP11-846F4.14, LIPC, C4orf36, RP11-160C18.5, OR11H12, SIGLEC27P, PRRT3, DR1, LL0YNC03-29C1.1, MIA2, CD180, IGLVI-63, ADH6, ZNF101, GRAMD4P3, SDAD1P3, SDR42E1P2, MTND5P23, RP11-449J3.3, ZNF561, TRIM41, SLC36A2, NOTCH4, ACSBG1, ATCAY,
RPL12P42, ZNF610, RAB2B, SLC35E2A, DUSP28, OR2Q1P, ZNF70, TIMM50, CDC5L, SSTR2, RP11-589M2.1, GOLGA2P9, CACNA1A, CLN8, POU2F3, TADA2B, CNR2, EMC3-AS1, KAT7, GYG2P1, FAM76A, RP4-701O16.5, CNDP1, TEX28, TMEM107,
HP, LRRC25, CCDC27, TNFRSF13C, RASL10A, IYD, LMO3, AC074141.3, PHYHD1, BCAS3, RP11-568J23.7, ARIH1, NKAP, AIRIM, SYT5, LRRC37A, MDGA2, RP1-34L19.1, TCEANC2, SLC39A5, MYH7B, ZNF546, PPM1D, HMGN1P14, FOXB1,
SLC14A1, PIGPP3, PLPPR3, ZSWIM1, RP11-93O17.2, ZBTB20, TBXA2R, RP5-1119A7.11, ROR1, H2AC19, RIPPLY3, MIXL1, RP11-549B18.3, BAG4, CRX, EMCN, TMEM116, FAAP20, B3GNT7, BROX, CTD-2349B8.1, GFRA1, PRKAB1, GNPTAB, CCNDBP1,
PDLIM2, MRPS5P4, TOMM22P3, TAF8, P2RX2, LRRC43, RP11-111M22.2, ILKAP, RAMP3, PKNOX2, AMER3, AC068044.1, RP11-480G3.1, KRTAP5-4, MCHR2, OR7E21P, ZIC4, LYZL6, GALNT9, AC105443.2, CCDC60, KRT8P24, MYH13, CH17-125A10.1, SNX18P14,
MYH4, AC126365.1, CFAP157, SPTSSB, FAM197Y2, RAC1P4, RP11-417N10.5, AP006294.2, SUCLG2P4, RP1-140J1.4, RBMXP2, KRT18P51, ZNF268, LGALS14, HNRNPABP1, ATP12A, RP11-262D11.2, SLC25A42, KIF19, HNRNPA1P43, CCNC, RP11-473P24.2, MYCLP2, AC138517.6, PPIAP13,
ABCC13, EXD1, CDKL1, HAVCR1, SLC48A1, KNG1, MMACHC, RP11-503N18.5, KLLN, RP11-345P4.11, KCTD19, LRWD1, RP11-228O6.2, UGT2A1, RP11-119F7.6, NOXO1, IL1RAPL1, RP11-44N21.2, SNX18P12, ENO1P2, SRGAP2B, BEST3, AC004076.7, GLYATL2, CCNL1
